STARD10 (Homo sapiens): relations recorded in MSigDB transcription factor motif sets

STARD10 has its expression controlled by AHR; FOXF2; NRF1; TFAP4.